SNU-175 (part 1 of 2)
Homo sapiens, Harmonizome dataset COSMIC Cell Line Gene Mutation Profiles

cell line derived from large_intestine (Cancer Cell Line Encyclopedia)

Set type: cell line
Association: gene-cell line associations by mutation of gene in cell line
Measurement: gene mutation by data aggregation

Genes (5583):
A1CF, AADACL2, AARSD1, AASDH, ABCA1, ABCA12, ABCA13, ABCA2, ABCA4, ABCA6, ABCA8, ABCA9, ABCB1, ABCB10, ABCB11, ABCB4, ABCB6, ABCB7, ABCB8, ABCB9, ABCC1, ABCC12, ABCC3, ABCC4, ABCC6,
ABCC8, ABCC9, ABCF1, ABCF3, ABCG2, ABCG4, ABCG5, ABHD1, ABHD13, ABHD14A, ABHD14B, ABHD17A, ABHD4, ABHD8, ABI3BP, ABL1, ABLIM1, ABLIM2, ABLIM3, ABR, ABTB2, ACACA, ACACB, ACAD10, ACAD11,
ACAD9, ACADSB, ACBD6, ACCS, ACD, ACHE, ACLY, ACO1, ACOT1, ACOT11, ACOT2, ACOT7, ACOT9, ACOX1, ACOX2, ACP3, ACP6, ACRBP, ACSL3, ACSL6, ACSM4, ACSM5, ACSS1, ACSS3, ACTB,
ACTN1, ACTN2, ACTN4, ACTRT1, ACVR2A, ACVR2B, ACVRL1, ACY1, ADAD1, ADAM15, ADAM28, ADAM29, ADAM7, ADAM9, ADAMTS10, ADAMTS12, ADAMTS14, ADAMTS16, ADAMTS17, ADAMTS18, ADAMTS2, ADAMTS3, ADAMTS7, ADAMTS8, ADAMTS9,
ADAMTSL1, ADAMTSL2, ADAMTSL4, ADAP1, ADAR, ADARB1, ADCY10, ADCY2, ADCY3, ADCY5, ADCY6, ADCY7, ADCY8, ADCY9, ADD2, ADGB, ADGRA1, ADGRA2, ADGRA3, ADGRB1, ADGRE2, ADGRE4P, ADGRE5, ADGRF3, ADGRG1,
ADGRG4, ADGRG6, ADGRL1, ADGRL2, ADGRL3, ADGRV1, ADPGK, ADPRH, ADRA1A, ADRA2A, ADRA2B, AEBP1, AFAP1, AFAP1L1, AFAP1L2, AFF2, AFF3, AFF4, AFG3L2, AFP, AGAP2, AGAP3, AGAP6, AGGF1, AGK,
AGL, AGO2, AGO3, AGPAT1, AGT, AGTPBP1, AHCTF1, AHDC1, AHI1, AHNAK, AHNAK2, AHSA1, AHSG, AICDA, AIF1L, AIFM3, AIRE, AJUBA, AK7, AK9, AKAP10, AKAP11, AKAP12, AKAP13, AKAP4,
AKAP6, AKAP8, AKAP8L, AKAP9, AKNA, AKR1C1, AKR1C4, AKT1, ALAD, ALAS1, ALAS2, ALDH16A1, ALDH1A2, ALDH1L1, ALDH3A1, ALDH3B2, ALDH4A1, ALDH5A1, ALDOA, ALDOB, ALG1, ALG10, ALG10B, ALG13, ALG6,
ALG8, ALK, ALKBH5, ALKBH6, ALOX5, ALOX5AP, ALPG, ALPK2, ALPK3, ALS2CL, ALX1, ALX4, AMACR, AMBN, AMBP, AMBRA1, AMDHD2, AMELX, AMER3, AMFR, AMHR2, AMIGO3, AMMECR1, AMOT, AMOTL1,
AMPD2, AMT, AMY2B, AMZ2, ANAPC2, ANAPC5, ANGEL1, ANGPTL4, ANGPTL5, ANK1, ANK2, ANK3, ANKAR, ANKEF1, ANKFY1, ANKH, ANKHD1, ANKHD1-EIF4EBP3, ANKMY1, ANKRD11, ANKRD12, ANKRD13A, ANKRD13C, ANKRD18B, ANKRD20A4P,
ANKRD30B, ANKRD31, ANKRD34B, ANKRD36, ANKRD36BP1, ANKRD36C, ANKS1B, ANKS3, ANKS4B, ANKS6, ANLN, ANO2, ANO3, ANPEP, ANTXR1, ANXA11, ANXA13, AOAH, AOC3, AP1AR, AP1B1, AP1G2, AP1M2, AP2A2, AP2M1,
AP3B1, AP3D1, AP3M1, AP3M2, AP4B1, AP4M1, AP5Z1, APBA1, APBA2, APBA3, APBB2, APC, APC2, APEH, APEX2, API5, APLP2, APOB, APOBEC1, APOBEC2, APOBEC3G, APOF, APOL6, APOM, APPL1,
APPL2, APTX, AQP1, AQP8, AQR, AR, AREL1, ARFGAP1, ARFGAP3, ARFGEF1, ARFGEF2, ARFGEF3, ARG1, ARGLU1, ARHGAP1, ARHGAP11A, ARHGAP17, ARHGAP21, ARHGAP23, ARHGAP24, ARHGAP25, ARHGAP26, ARHGAP29, ARHGAP30, ARHGAP31,
ARHGAP32, ARHGAP33, ARHGAP36, ARHGAP39, ARHGAP42, ARHGAP45, ARHGAP5, ARHGAP9, ARHGDIB, ARHGEF1, ARHGEF10, ARHGEF11, ARHGEF12, ARHGEF15, ARHGEF16, ARHGEF19, ARHGEF26, ARHGEF3, ARHGEF33, ARHGEF37, ARHGEF4, ARID1A, ARID1B, ARID3A, ARID4A,
ARID4B, ARID5A, ARID5B, ARL11, ARL16, ARL5B, ARL6IP4, ARMC2, ARMC6, ARMC8, ARMC9, ARMCX5, ARMCX6, ARNT, ARNT2, ARPC1A, ARRDC1, ARRDC2, ARSB, ARSF, ARSH, ARSI, ARV1, ARVCF, ASAP1,
ASAP3, ASB10, ASB14, ASB16, ASB2, ASB8, ASCC3, ASF1A, ASH1L, ASIC1, ASIC2, ASIC3, ASIC4, ASNS, ASPH, ASPM, ASTN2, ASXL3, ATAD2, ATAD2B, ATAD3A, ATAT1, ATCAY, ATE1, ATG16L1,
ATG2A, ATG4A, ATG4B, ATG5, ATG9A, ATG9B, ATL2, ATL3, ATN1, ATOSB, ATP10A, ATP10D, ATP11B, ATP12A, ATP13A1, ATP13A2, ATP13A3, ATP13A4, ATP13A5, ATP1A1, ATP1A3, ATP1A4, ATP1B4, ATP2A1, ATP2A2,
ATP2A3, ATP2B1, ATP2B2, ATP2B3, ATP2B4, ATP2C2, ATP4A, ATP5MGL, ATP6AP1L, ATP6V0A4, ATP6V0C, ATP6V0D1, ATP6V0D2, ATP6V1B1, ATP6V1B2, ATP7B, ATP8A1, ATP8A2, ATP8B1, ATP8B2, ATP8B4, ATP9A, ATPSCKMT, ATR, ATRN,
ATRNL1, ATRX, ATXN3L, ATXN7L1, ATXN7L2, ATXN7L3, AUP1, AUTS2, AVIL, AVP, AVPR1A, AXDND1, AXIN1, AXIN2, AXL, B2M, B3GALNT2, B3GALT5, B3GAT1, B3GAT2, B3GLCT, B3GNT3, B3GNT4, B3GNT6, B3GNT9,
B4GALNT2, B4GALT2, B4GALT3, B4GALT6, B9D2, BABAM1, BACE1, BACE2, BAG4, BAHCC1, BAHD1, BAIAP3, BANK1, BANP, BASP1, BATF2, BAZ1A, BAZ1B, BAZ2A, BAZ2B, BBOX1, BBS12, BBS2, BBS7, BBS9,
BBX, BCAM, BCAP31, BCAR3, BCAS1, BCAS3, BCKDHA, BCKDHB, BCL2L11, BCL3, BCL6, BCL9, BCL9L, BCO2, BCOR, BCORL1, BDKRB1, BDP1, BEND5, BEND7, BEX3, BEX4, BFSP1, BFSP2, BHLHE23,
BHMT, BICC1, BICD2, BICDL1, BICRAL, BIRC7, BIRC8, BLM, BLTP1, BLTP2, BLTP3A, BLTP3B, BMP1, BMP2, BMP3, BMP6, BMP8B, BMPR1B, BMPR2, BMS1, BNC2, BNIP3, BOD1L1, BPTF, BRAP,
BRAT1, BRCA2, BRCC3, BRD1, BRD10, BRD2, BRD3, BRD4, BRD8, BRF1, BRI3, BRINP2, BRIP1, BRIX1, BRPF1, BRPF3, BRWD1, BRWD3, BSN, BST1, BTAF1, BTBD3, BTBD6, BTBD7, BTBD8,
BTD, BTG3, BTLA, BTNL8, BUB1, BUD31, BZW1, C1QL3, C1QTNF1, C1QTNF3, C1RL, C2, C2CD2, C2CD3, C2CD4C, C2CD5, C3, C5, C5AR2, C9, CA3, CA6, CA9, CAB39, CABIN1,
CABP4, CABP5, CABS1, CACHD1, CACNA1A, CACNA1B, CACNA1C, CACNA1D, CACNA1E, CACNA1F, CACNA1H, CACNA1S, CACNA2D2, CACNA2D4, CACNB1, CACNB4, CACNG2, CACNG6, CAD, CADM1, CADM3, CADPS, CADPS2, CALB1, CALB2,
CALHM5, CALN1, CALR3, CAMK1G, CAMKK1, CAMSAP1, CAMSAP3, CAMTA1, CAMTA2, CAND2, CAPN10, CAPN11, CAPN12, CAPN13, CAPN14, CAPN3, CAPN5, CAPN7, CAPN8, CAPN9, CAPNS1, CAPZA1, CARD10, CARD11, CARD14,
CARD6, CARM1, CARMIL2, CARS2, CASC3, CASK, CASP10, CASP8AP2, CASQ1, CASR, CASS4, CASZ1, CATSPER1, CATSPER2, CATSPER3, CATSPER4, CATSPERT, CAV3, CBFA2T2, CBFA2T3, CBL, CBLB, CBLC, CBR1, CBX2,
CBX4, CBX6, CBX8, CC2D1B, CC2D2A, CCAR1, CCAR2, CCDC102A, CCDC102B, CCDC120, CCDC125, CCDC13, CCDC134, CCDC136, CCDC137, CCDC138, CCDC142, CCDC144NL, CCDC148, CCDC150, CCDC158, CCDC167, CCDC180, CCDC191, CCDC22,
CCDC24, CCDC27, CCDC28B, CCDC3, CCDC33, CCDC40, CCDC54, CCDC61, CCDC62, CCDC63, CCDC66, CCDC7, CCDC77, CCDC78, CCDC80, CCDC85A, CCDC87, CCDC88A, CCDC88C, CCDC92, CCDC93, CCHCR1, CCKBR, CCL4, CCN6,
CCNA1, CCNA2, CCNB1IP1, CCNC, CCNDBP1, CCNE2, CCNK, CCNL2, CCNQ, CCPG1, CCR3, CCT5, CCT8, CD101, CD109, CD164, CD180, CD1B, CD200R1L, CD22, CD226, CD248, CD34, CD37, CD3G,
CD4, CD40LG, CD46, CD5, CD52, CD55, CD58, CD5L, CD6, CD93, CDAN1, CDC14A, CDC20B, CDC25C, CDC42BPB, CDC42BPG, CDC42EP1, CDC5L, CDC73, CDCA7, CDCA7L, CDCP1, CDH10, CDH12, CDH13,
CDH15, CDH18, CDH2, CDH20, CDH22, CDH23, CDH24, CDH26, CDH5, CDH8, CDHR1, CDHR2, CDHR3, CDHR5, CDK12, CDK13, CDK17, CDK19, CDK5RAP2, CDK8, CDKAL1, CDKL2, CDKN2AIP, CDKN3, CDRT15,
CDT1, CDYL, CDYL2, CEACAM16, CEACAM3, CEACAM6, CEACAM7, CEBPE, CECR2, CEL, CELA2B, CELA3A, CELF4, CELSR1, CELSR2, CEMIP, CEMIP2, CEMP1, CENPC, CENPE, CENPF, CENPP, CEP128, CEP131, CEP135,
CEP152, CEP170, CEP170B, CEP350, CEP44, CEP68, CEP70, CEP72, CEP85L, CEP89, CEP95, CERKL, CERS2, CERS3, CERS4, CERT1, CES2, CES3, CES5A, CFAP144P1, CFAP36, CFAP44, CFAP52, CFAP65, CFAP92,
CFHR5, CFI, CFLAR, CFP, CFTR, CGB1, CGN, CGRRF1, CHAF1A, CHAT, CHCHD5, CHD3, CHD4, CHD5, CHD6, CHD7, CHD9, CHEK1, CHFR, CHGA, CHI3L1, CHI3L2, CHKA, CHL1, CHMP2B,
CHMP4B, CHMP6, CHN2, CHORDC1, CHPF2, CHRDL1, CHRM1, CHRM2, CHRNB1, CHRNB3, CHST10, CHST15, CHST4, CHST5, CHST6, CHST8, CHTOP, CHURC1, CIAO1, CIAO3, CIBAR2, CIC, CIITA, CILP, CILP2,
CIP2A, CIRSR, CIT, CKAP4, CKLF, CKM, CKMT1A, CLASP1, CLASP2, CLASRP, CLCA4, CLCN1, CLCN6, CLCN7, CLCNKA, CLCNKB, CLDN18, CLDN20, CLDN6, CLDN9, CLEC12B, CLEC14A, CLEC18B, CLEC2L, CLEC3A,
CLEC4D, CLIC1, CLIC2, CLIC6, CLINT1, CLIP2, CLK1, CLK3, CLP1, CLSTN1, CLSTN2, CLSTN3, CLTC, CLTCL1, CLUH, CLVS2, CLYBL, CMTM2, CMTR2, CMYA5, CNDP2, CNEP1R1, CNGA1, CNGA2, CNGB1,
CNGB3, CNKSR2, CNMD, CNNM1, CNOT1, CNOT12, CNOT2, CNOT4, CNTLN, CNTN2, CNTN3, CNTN4, CNTN6, CNTNAP1, CNTNAP3, CNTNAP3B, CNTNAP4, CNTNAP5, CNTROB, COASY, COBL, COBLL1, COG3, COG7, COG8,
COL10A1, COL11A1, COL11A2, COL12A1, COL14A1, COL15A1, COL16A1, COL17A1, COL18A1, COL1A1, COL1A2, COL20A1, COL21A1, COL24A1, COL27A1, COL2A1, COL3A1, COL4A1, COL4A2-AS2, COL4A4, COL6A1, COL6A2, COL6A3, COL6A6, COL7A1,
COL8A1, COL9A1, COL9A2, COL9A3, COMMD2, COMMD4, COMMD5, COMP, COPS2, COPS3, COPS5, COPS7A, COQ7, COQ8B, COTL1, COX10, COX5A, COX6A1, CP, CPAMD8, CPAP, CPE, CPEB3, CPLX1, CPNE4,
CPNE6, CPQ, CPSF1, CPSF6, CPSF7, CPT1A, CPT1B, CPT1C, CPT2, CPXCR1, CPXM1, CPZ, CR1, CR2, CRABP1, CRABP2, CRACD, CRACR2A, CRADD, CRAMP1, CRB1, CRB2, CREB1, CREB3L4, CREB5,
CREBBP, CRELD2, CRIM1, CRIP3, CRIPT, CRISPLD1, CRLF3, CROCC, CRTAC1, CRTAM, CRTC2, CRY2, CRYAB, CRYBB2, CSDE1, CSF1, CSF1R, CSGALNACT2, CSMD1, CSMD3, CSNK1E, CSPG5, CSRNP1, CSRP3, CT47B1,
CTBP2, CTBS, CTC1, CTDP1, CTDSP1, CTH, CTNNA1, CTNNA3, CTNNBL1, CTR9, CTSB, CTSD, CTSE, CTSG, CTSZ, CTTNBP2, CUL5, CUL7, CUL9, CUX1, CWC22, CWC25, CWF19L1, CX3CL1, CXADR,
CXCL14, CXCR4, CXCR5, CXXC1, CXXC4, CYB561, CYB5D2, CYB5R3, CYC1, CYFIP1, CYFIP2, CYP1A1, CYP26B1, CYP2A13, CYP2A6, CYP2A7, CYP2D6, CYP2S1, CYP2U1, CYP3A43, CYP3A5, CYP4A11, CYP4F22, CYP4F3, CYP4V2,
CYP51A1, CYP8B1, CYRIA, CYS1, CYTH3, D2HGDH, DAAM2, DAB1, DAB2IP, DACH2, DAGLB, DAPP1, DARS2, DAZAP1, DAZL, DBF4, DBF4B, DBN1, DBT, DCAF11, DCAF12L1, DCAF12L2, DCAF4, DCAF4L1, DCAF5,
DCAF8L1, DCBLD2, DCDC1, DCDC2, DCHS1, DCLK1, DCP2, DCST1, DCTN1, DCTN2, DCTN4, DCUN1D2, DCX, DDIT4L, DDR1, DDX12P, DDX17, DDX19A, DDX23, DDX27, DDX31, DDX39B, DDX4, DDX43, DDX49,
DDX50, DDX59, DDX60L, DECR1, DEDD, DEF8, DEFA6, DEFB136, DENND1B, DENND2B, DENND4A, DENND4B, DENND4C, DENND5A, DENND5B, DENND6B, DEPDC1, DEPDC5, DEPDC7, DEPTOR, DES, DET1, DGAT1, DGKD, DGKE,
DHDDS, DHPS, DHRS1, DHRS12, DHRS13, DHRS9, DHX29, DHX30, DHX34, DHX35, DHX37, DHX57, DHX9, DIAPH1, DICER1, DIDO1, DIO1, DIO3, DIP2A, DIP2B, DIPK1C, DIS3L2, DISP1, DISP3, DKK2,
DKK3, DLC1, DLEC1, DLG5, DLGAP2, DLGAP4, DLK2, DLL1, DMAC2, DMAP1, DMD, DMRTB1, DMTF1, DMWD, DMXL1, DMXL2, DNAAF1, DNAAF11, DNAAF19, DNAAF3, DNAAF4, DNAH1, DNAH10, DNAH11, DNAH17,
DNAH2, DNAH3, DNAH5, DNAH6, DNAH7, DNAH8, DNAI1, DNAI2, DNAI3, DNAI7, DNAJB1, DNAJB8, DNAJC10, DNAJC11, DNAJC13, DNAJC16, DNAJC27, DNAJC28, DNAJC6, DNAJC8, DNASE1, DNER, DNM1, DNM1L, DNM2,
DNM3, DNMBP, DNTT, DNTTIP2, DOCK1, DOCK10, DOCK2, DOCK3, DOCK4, DOCK5, DOCK6, DOCK7, DOCK8, DOCK9, DOK1, DOK3, DOP1A, DOP1B, DOT1L, DPF2, DPH2, DPP10, DPP6, DPP8, DPP9,
DPY19L1, DPY19L2, DPY19L4, DPYD, DPYSL2, DR1, DRAM1, DRAM2, DRC10, DRC3, DRC7, DRD3, DRD4, DRG2, DRP2, DSC1, DSCAM, DSCAML1, DSE, DSEL, DSP, DST, DSTN, DTD1, DTHD1,
DTL, DTNB, DTWD2, DTX2, DUOX1, DUOX2, DUOXA2, DUS3L, DUS4L, DUSP18, DUSP19, DUSP26, DUSP8, DVL1, DVL2, DVL3, DYNC1H1, DYNC1I1, DYNC1I2, DYNC1LI2, DYNC2I1, DYNLT3, DYRK1B, DYRK4, DYSF,
DZIP1, E2F7, E4F1, EBNA1BP2, EBPL, ECD, ECHS1, ECI1, ECPAS, ECSIT, ECT2L, EDAR, EDC4, EDNRB, EEA1, EEF1E1, EEF1G, EEF2, EEF2KMT, EEIG2, EFCAB14, EFCAB5, EFCAB7, EFCAB8, EFCC1,
EFEMP1, EFHB, EFHC1, EFNA3, EFTUD2, EGF, EGFLAM, EGFR, EGLN1, EGLN2, EGR2, EHD2, EHHADH, EHMT1, EHMT2, EID2, EIF2AK4, EIF2B1, EIF2B5, EIF3B, EIF3D, EIF3M, EIF4A1, EIF4B, EIF4G1,
EIF4G3, EIF5B, ELAVL1, ELAVL3, ELF1, ELF4, ELFN2, ELK1, ELN, ELOA2, EMC1, EMC9, EME2, EMILIN1, EMILIN2, EMILIN3, EML3, EML5, EML6, EMP2, ENOSF1, ENOX1, ENOX2, ENPP1, ENPP2,
ENPP4, ENPP6, ENPP7, ENTPD7, ENTR1, ENTREP2, ENTREP3, EP400, EPAS1, EPB41L4B, EPC2, EPG5, EPHA10, EPHA2, EPHA3, EPHA4, EPHA7, EPHA8, EPHB1, EPHB2, EPHB4, EPHX1, EPHX2, EPN3, EPPK1,
EPS15, EPS15L1, EPS8, EPS8L2, EPS8L3, EPSTI1, EPX, ERBB2, ERBB4, ERC2, ERCC2, ERCC3, ERCC6, ERG, ERN1, ERVW-1, ESCO1, ESPL1, ESRP1, ESS2, ESYT3, ETFRF1, ETS1, ETV1, ETV4,
EVC2, EVPL, EVX1, EVX2, EWSR1, EXO1, EXOC3, EXOC6, EXOC6B, EXOC7, EXOG, EXPH5, EXT2, EXTL1, EXTL3, EYA1, EYA4, EYS, EZH1, EZH2, F13A1, F2RL3, F5, F8, FA2H,
FAAH, FAAH2, FAHD2A, FAM107A, FAM111A, FAM114A1, FAM120A, FAM120AOS, FAM120B, FAM120C, FAM131A, FAM135B, FAM13A, FAM13C, FAM149B1, FAM151A, FAM161A, FAM167A, FAM171A1, FAM171B, FAM178B, FAM184B, FAM193A, FAM193B, FAM199X,
FAM20B, FAM221B, FAM47A, FAM47B, FAM47C, FAM50A, FAM76B, FAM78A, FAM86B1, FAM90A20, FAM91A1, FAM9A, FANCA, FANCB, FANCC, FANCE, FANCI, FANCL, FAP, FARP1, FARP2, FARS2, FARSB, FASN, FASTK,
FASTKD4, FASTKD5, FAT1, FAT2, FAT3, FAT4, FBF1, FBH1, FBLN2, FBN1, FBN2, FBN3, FBP1, FBRSL1, FBXL17, FBXL18, FBXL19, FBXL20, FBXL4, FBXO11, FBXO24, FBXO33, FBXO42, FBXO43, FBXW11,
FBXW7, FBXW8, FCER2, FCGBP, FCGRT, FCHSD1, FCRL5, FCRLA, FCSK, FDFT1, FEM1A, FEM1C, FER1L6, FERMT3, FES, FFAR1, FGA, FGD6, FGF10, FGF19, FGF6, FGFR2, FGFR3, FGFR4, FHAD1,
FHIP1B, FHL1, FHOD3, FIGN, FILIP1, FIP1L1, FKBP10, FKBP4, FKBP5, FKBP9, FKBPL, FLG, FLNA, FLNB, FLNC, FLRT2, FLRT3, FLT3, FLT4, FLVCR1, FMN1, FMN2, FMNL1, FMNL3, FMO2,
FMO5, FMR1, FN1, FNBP1, FNDC1, FNDC7, FNDC8, FNIP1, FOCAD, FOS, FOSL1, FOXA3, FOXG1, FOXJ2, FOXJ3, FOXM1, FOXP3, FOXP4, FOXRED2, FPGS, FPR1, FRAS1, FREM2, FREM3, FRG2B,
FRMD1, FRMD4A, FRMD4B, FRMD6, FRMPD2, FRMPD3, FRY, FRYL, FRZB, FSBP, FSCN1, FSCN3, FSIP2, FTH1P19, FTSJ3, FUBP3, FUCA1, FUNDC2P1, FUT1, FUT4, FUT9, FXN, FXR2, FXYD4, FXYD7,
FYB1, FYCO1, FZD10, FZD4, FZD8, FZD9, G2E3, G3BP1, G6PC1, GAA, GAB2, GABBR1, GABBR2, GABRA3, GABRA5, GABRB3, GABRE, GABRG1, GABRR3, GAD1, GADD45B, GAL3ST1, GALC, GALNT1, GALNT10,
GALNT12, GALNT14, GALNT17, GALNT2, GALNT5, GALNT7, GALNTL5, GANAB, GAR1, GAREM1, GAREM2, GARNL3, GARRE1, GARS1, GAS2L1, GAS2L2, GAS6, GAS7, GASK1B, GATA2, GATA5, GBA1, GBE1, GBF1, GBP1,
GBP4, GBP6, GC, GCAT, GCC2, GCKR, GCM2, GCNA, GCOM1, GDF2, GDF7, GDF9, GDI1, GDPD2, GDPD4, GEMIN4, GEMIN7, GET4, GFAP, GFI1B, GFM1, GFRA2, GFRAL, GFUS, GGA2,
GGA3, GGT5, GH2, GHSR, GIGYF1, GIMAP2, GIMAP4, GIMAP7, GIT1, GJA1, GJA8, GJA9, GJB2, GJB3, GK, GK2, GLB1, GLB1L2, GLB1L3, GLDC, GLE1, GLG1, GLI2, GLIPR1L2, GLRA2,
GLRB, GLT1D1, GLT8D2, GLUD2, GLUL, GLYATL1, GLYCTK, GLYR1, GMFG, GMNN, GMPR, GMPS, GNA11, GNA13, GNAI2, GNAS, GNAT1, GNAT2, GNB2, GNB3, GNB4, GNE, GNPTAB, GOLGA2, GOLGA2P5,
GOLGA3, GOLGA4, GOLGA6A, GOLGA6C, GOLGA6L2, GOLGA8A, GOLGA8H, GOLGA8IP, GOLGB1, GOLT1B, GON4L, GOPC, GOT1, GOT2, GPA33, GPAA1, GPAM, GPAT2, GPAT4, GPATCH1, GPATCH11, GPATCH8, GPC1, GPC2, GPC4,
GPC6, GPD2, GPHN, GPI, GPN2, GPR101, GPR119, GPR137C, GPR143, GPR146, GPR149, GPR158, GPR162, GPR171, GPR174, GPR179, GPR180, GPR37, GPR45, GPR50, GPR6, GPR75, GPR84, GPR85, GPRASP1,
GPRASP2, GPRC5B, GPRIN2, GPX4, GRAMD1A, GRB10, GREB1L, GREM1, GRHL2, GRHL3, GRIA1, GRIA2, GRIA4, GRID1, GRID2, GRIK1, GRIK3, GRIK4, GRIK5, GRIN1, GRIN2B, GRIN3A, GRIN3B, GRIP1, GRIP2,
GRIPAP1, GRK1, GRK2, GRK3, GRK6, GRK7, GRM1, GRM2, GRM3, GRM4, GRM5, GRM6, GRM7, GRM8, GRN, GRPEL2, GRSF1, GRWD1, GSAP, GSDMA, GSDMC, GSDME, GSE1, GSK3A, GSPT2,
GSR, GSTM2, GTF2F1, GTF2F2, GTF2H2C, GTF2H3, GTF2IRD1, GTF3C1, GTF3C2, GTF3C5, GTPBP3, GTPBP8, GTSE1, GUCY1A2, GUCY1B1, GUCY2C, GUCY2D, GUCY2F, GUF1, GULP1, GUSB, GXYLT1, GYS1, GYS2, GZMA,
GZMK, H1-2, H1-6, H2AJ, H2AZP2, H2BC3, H3C3, H3C8, H6PD, HABP2, HACD1, HAGH, HAP1, HAPLN3, HAS1, HASPIN, HAUS6, HAUS7, HAVCR1, HAX1, HBEGF, HBS1L, HCAR2, HCFC1, HCK,
HCN4, HCRTR1, HDAC1, HDAC10, HDAC2, HDAC3, HDAC4, HDAC5, HDAC6, HDAC7, HDHD5, HDLBP, HDX, HEATR1, HEATR5B, HECA, HECTD2, HECTD3, HECW1, HECW2, HELT, HELZ, HELZ2, HEMGN, HEMK2,
HENMT1, HEPH, HERC1, HERC2, HES1, HEY2, HEYL, HFE, HFM1, HGF, HGS, HGSNAT, HHIPL2, HHLA2, HIBCH, HIF1AN, HIP1, HIPK2, HIPK4, HIRA, HIRIP3, HIVEP1, HIVEP3, HJURP, HK1,
HKDC1, HLA-C, HLA-DQA1, HLA-F, HMCN1, HMGN2, HMX3, HNF1B, HNF4A, HNF4G, HNRNPA2B1, HNRNPD, HNRNPM, HNRNPU, HNRNPUL1, HNRNPUL2, HOGA1, HOMER3, HOOK1, HOXA1, HOXA11, HOXA3, HOXA4, HOXA5, HOXB3,
HOXB6, HOXB9, HOXC12, HOXC4, HOXD1, HOXD12, HP1BP3, HPD, HPN, HPR, HPS3, HPS5, HPS6, HPSE2, HPX, HRC, HRH4, HRNR, HS1BP3, HS2ST1, HS3ST3B1, HS3ST6, HS6ST1, HS6ST2, HSD11B2,
HSD17B10, HSD17B13, HSD17B14, HSD17B4, HSD17B7, HSDL1, HSDL2, HSF2, HSF4, HSF5, HSH2D, HSP90AB1, HSP90B1, HSPA12A, HSPA12B, HSPA1L, HSPB8, HSPG2, HTATSF1, HTR1A, HTR1F, HTR2B, HTR2C, HTR3C, HTR3E,
HTR5A, HTRA2, HTRA4, HTT, HUWE1, HYDIN, HYOU1, IARS1, ICA1, ICAM4, ICE1, ICOSLG, IDE, IDH1, IDH3A, IDH3G, IDUA, IFI16, IFI27L2, IFI35, IFIH1, IFIT1, IFIT5, IFITM2, IFNA16,
IFNG, IFNGR1, IFNL3, IFT140, IFT172, IFT54, IFT56, IFT81, IFT88, IGF1R, IGF2, IGF2-AS, IGF2BP1, IGF2BP2, IGF2BP3, IGF2R, IGFALS, IGFBP2, IGFBP5, IGFN1, IGHMBP2, IGHV1OR21-1, IGSF1, IGSF10, IGSF22,
IGSF3, IGSF9B, IHH, IK, IKBKE, IKZF1, IKZF2, IKZF4, IL10RB, IL13, IL13RA2, IL16, IL17RD, IL17RE, IL1B, IL1R2, IL1RAP, IL1RN, IL21, IL26, IL2RB, IL2RG, IL31RA, IL4I1, IL5,
IL6R, IL7R, IMMT, IMPDH1, INCENP, INF2, ING4, INHBB, INO80, INPP4A, INPP4B, INPP5A, INPP5B, INPP5F, INPP5J, INPP5K, INPPL1, INSC, INSL4, INSR, INSRR, INTS1, INTS2, INTS4, INTS5,
INTS6, INTS6L, INTS7, INTU, IPCEF1, IPO11, IPO13, IPO4, IPO5, IPO8, IPO9, IPPK, IQCC, IQCE, IQCF1, IQCF6, IQCH, IQCK, IQCN, IQGAP3, IQSEC1, IQSEC2, IQSEC3, IQUB, IRAG1,
IRAK1, IRAK1BP1, IREB2, IRF2BPL, IRF3, IRGC, IRS1, IRS4, IRX1, ISG15, ISG20, ISG20L2, ISL2, ISLR2, ISYNA1, ITFG1, ITGA1, ITGA2, ITGA3, ITGA4, ITGA7, ITGAD, ITGAE, ITGAL, ITGAX,
ITGB1, ITGB2, ITGB4, ITGB5, ITGB7, ITIH1, ITIH5, ITIH6, ITPK1, ITPKA, ITPKB, ITPR1, ITPR2, ITPR3, ITPRIPL2, IZUMO2, JADE1, JADE2, JAG2, JAKMIP1, JAKMIP2, JAKMIP3, JAM3, JARID2, JCAD,
JMJD1C, JPH2, JUP, KALRN, KANK3, KANK4, KANSL1, KAT5, KAT6A, KAT6B, KAT8, KATNIP, KAZN, KBTBD3, KCNA2, KCNA5, KCNA7, KCNB2, KCNC1, KCNC4, KCND1, KCND2, KCND3, KCNE1, KCNF1,
KCNG1, KCNH2, KCNH3, KCNH4, KCNH5, KCNH8, KCNJ10, KCNJ12, KCNJ16, KCNJ3, KCNJ4, KCNJ5, KCNK18, KCNK2, KCNK3, KCNK5, KCNMA1, KCNN1, KCNN3, KCNQ1, KCNQ2, KCNS2, KCNT1, KCNT2, KCTD18,
KCTD20, KCTD3, KCTD8, KDM1B, KDM2A, KDM2B, KDM3A, KDM3B, KDM4C, KDM5A, KDM6B, KDR, KEAP1, KEL, KHK, KIAA0232, KIAA0319, KIAA0319L, KIAA0586, KIAA0825, KIAA0930, KIAA1143, KIAA1217, KIAA1328, KIAA1549,
KIAA1671, KIDINS220, KIF13A, KIF13B, KIF15, KIF16B, KIF17, KIF18A, KIF18B, KIF19, KIF1A, KIF1B, KIF1C, KIF20B, KIF21B, KIF24, KIF26A, KIF26B, KIF2B, KIF2C, KIF3C, KIF4B, KIF5A, KIF5C, KIF6,
KIF7, KIFBP, KIFC3, KIR2DL3, KIR2DL4, KIR3DL2, KIR3DX1, KIRREL2, KIT, KLF12, KLF16, KLF3, KLF7, KLHDC1, KLHDC10, KLHDC3, KLHDC4, KLHDC7A, KLHL1, KLHL11, KLHL13, KLHL15, KLHL17, KLHL18, KLHL2,
KLHL22, KLHL24, KLHL26, KLHL29, KLHL30, KLHL31, KLHL34, KLHL38, KLHL4, KLHL5, KLHL7, KLK10, KLK14, KLK2, KLK8, KLK9, KLKB1, KLRG1, KMT2C, KMT2D, KMT2E, KMT5B, KNDC1, KNL1, KPNA7,
KPNB1, KPRP, KRABD2, KRABD3, KRABD5, KRAS, KRR1, KRT10, KRT12, KRT13, KRT16, KRT19, KRT2, KRT25, KRT27, KRT3, KRT31, KRT37, KRT39, KRT6A, KRT72, KRT74, KRT75, KRT78, KRT8,
KRT84, KRT9, KRTAP1-5, KRTAP10-1, KRTAP10-4, KRTAP10-9, KRTAP11-1, KRTAP13-2, KRTAP26-1, KRTAP4-4, KRTAP4-8, KRTAP5-9, KRTAP6-3, KRTAP9-7, KSR1, KYAT3, L3MBTL2, LAMA1, LAMA2, LAMA3, LAMA4, LAMA5, LAMB1, LAMB2, LAMB3,
LAMB4, LAMC1, LAMC2, LAMC3, LAMP3, LANCL1, LARGE1, LARP1B, LARP4, LARS1, LAS1L, LASP1, LATS2, LAX1, LBR, LBX1, LCAT, LCE3D, LCLAT1, LCN15, LCT, LDB1, LDB3, LDHA, LDHAL6A,
LDHAL6B, LDLR, LELP1, LENG8, LENG9, LEO1, LEP, LEPR, LETM1, LETM2, LGALS12, LGALS3BP, LGALS8, LGI3, LGMN, LGR6, LHCGR, LHFPL5, LHFPL7, LHX4, LHX6, LHX9, LIFR, LIG1, LIG3,
LILRA4, LILRA6, LILRB1, LILRB3, LILRB4, LIMA1, LIMCH1, LIMD1, LIN28A, LIN37, LIN7A, LIN9, LINC00583, LINGO1, LINGO4, LINS1, LIPA, LIPH, LLGL1, LLGL2, LMF1, LMF2, LMNB2, LMO7, LMOD2,
LMTK2, LNP1, LONRF2, LOXHD1, LPA, LPAR2, LPCAT1, LPCAT2, LPCAT4, LPL, LPP, LRBA, LRCH4, LRFN1, LRFN3, LRFN5, LRIG1, LRIT1, LRP1, LRP1B, LRP2, LRP3, LRP4, LRP5, LRP8,
LRRC10, LRRC14, LRRC15, LRRC17, LRRC25, LRRC31, LRRC32, LRRC34, LRRC37A3, LRRC43, LRRC4B, LRRC4C, LRRC61, LRRC66, LRRC7, LRRC8A, LRRC8C, LRRC8E, LRRFIP1, LRRIQ4, LRRK2, LRRN1, LRRN2, LRRN3, LRRN4,
LRSAM1, LRTOMT, LSM14A, LSS, LTB4R, LTBP1, LTF, LUC7L2, LUZP1, LXN, LY6E, LY6G5B, LY75, LYN, LYPD1, LYPD2, LYPD4, LYSMD4, LYST, LYZL4, M6PR, MAB21L2, MACC1, MACF1, MAD2L1BP,
MAD2L2, MADD, MAEL, MAG, MAGEA8, MAGEB3, MAGEB4, MAGEB6, MAGEC1, MAGEC3, MAGED1, MAGI2, MAGI3, MALT1, MAMDC2, MAMDC4, MAML1, MAML3, MAN1A2, MAN2A1, MAN2A2, MAN2B1, MAN2B2, MAN2C1, MANBA,
MAP10, MAP1A, MAP1B, MAP1LC3C, MAP2K1, MAP2K3, MAP2K7, MAP3K10, MAP3K13, MAP3K4, MAP3K5, MAP3K6, MAP3K9, MAP4, MAP4K4, MAP4K5, MAP7D1, MAPK13, MAPK15, MAPK7, MAPK8IP1, MAPK8IP3, MAPKAP1, MAPKAPK5, MAPKBP1,
MAPRE2, MAPT, MARCHF10, MARCHF3, MARCHF5, MARF1, MARK1, MARK3, MAS1, MASP1, MAST1, MAST2, MAST3, MAST4, MAT1A, MATN2, MATN3, MATR3, MB21D2, MBD3L1, MBNL1, MBNL2, MBOAT7, MBTD1, MBTPS1,
MC3R, MC4R, MCF2, MCF2L, MCHR2, MCL1, MCM2, MCM3, MCM3AP, MCM4, MCM8, MCOLN1, MCOLN2, MCTP1, MCTP2, MCU, MDC1, MDFI, MDH1, MDN1, ME2, MEAK7, MECP2, MED1, MED10,
MED12, MED12L, MED13, MED14, MED15, MED23, MEF2C, MEFV, MEGF10, MEGF11, MEGF6, MEGF8, MEGF9, MEI1, MEIS2, MEIS3, MELK, MELTF, MEP1A, MEP1B, MEPCE, MEPE, MESP2, METRNL, METTL13,
METTL15, METTL22, METTL25B, MEX3D, MFAP1, MFGE8, MFHAS1, MFNG, MFSD1, MGAM, MGAT1, MGAT4B, MGAT5, MGLL, MGRN1, MIA3, MIB1, MICA, MICAL1, MICAL2, MICAL3, MICALL2, MICB, MICU1, MIEF2,
MIGA1, MIGA2, MINDY4, MINK1, MIP, MITF, MKI67, MKRN3, MKS1, MLC1, MLH1, MLIP, MLLT10, MLST8, MLX, MMEL1, MMP12, MMP14, MMP16, MMP19, MMP2, MMP21, MMP24, MMP27, MMP7,
MMP8, MMRN1, MMS22L, MNDA, MNX1, MOCS3, MOGAT3, MOGS, MON1B, MORC1, MORC2, MORC4, MORF4L1, MOS, MOSPD3, MOV10, MOXD1, MPHOSPH10, MPL, MPND, MPO, MPP1, MPP2, MPP3, MPRIP,
MPZL1, MRC2, MRE11, MROH1, MROH2A, MRPL10, MRPL12, MRPL15, MRPL2, MRPL28, MRPL42, MRPL46, MRPL52, MRPS16, MRPS18A, MRPS2, MRPS25, MRPS5, MRPS9, MS4A1, MS4A18, MSANTD4, MSC, MSH2, MSH3
